Disease: Pan-Chung-Bellen syndrome
Species: Rattus norvegicus
Database: Alliance of Genome Resources disease annotations
Description: A syndromic intellectual disability characterized by developmental delay, impaired intellectual development, dysmorphic features, and congenital anomalies in cardiovascular, skeletal, gastrointestinal, renal, and urogenital systems that has material basis in heterozygous mutation in the FRY-like transcription coactivator gene on chromosome 4p11.
Identifier: DOID:0061146
Synonyms: FRYL RELATED DISORDER; PCBS
Parent terms: is a autosomal dominant disease; is a syndromic intellectual disability; is a Multiple Abnormalities
Evidence codes: IEA electronic annotation

Associated genes (1):
- Fryl (FRY like transcription coactivator): implicated via orthology, IEA based on FRYL (Hsa)
